Translational Elongation (GO:0006414)
Homo sapiens, Enrichr library GO Biological Process 2026

Set type: genes annotated to a Gene Ontology biological process
Resource: http://www.geneontology.org/

Genes (17):
- EEF2 (eukaryotic translation elongation factor 2)
- EEF1A1 (eukaryotic translation elongation factor 1 alpha 1)
- EIF5A2 (eukaryotic translation initiation factor 5A2)
- GTPBP2 (GTP binding protein 2)
- EEF1B2 (eukaryotic translation elongation factor 1 beta 2)
- EEF1G (eukaryotic translation elongation factor 1 gamma)
- TSFM (Ts translation elongation factor, mitochondrial)
- EIF5A (eukaryotic translation initiation factor 5A)
- GFM2 (GTP dependent ribosome recycling factor mitochondrial GFM2)
- TUFM (Tu translation elongation factor, mitochondrial)
- MRPL44 (mitochondrial ribosomal protein L44)
- EEF1D (eukaryotic translation elongation factor 1 delta)
- GFM1 (G elongation factor mitochondrial 1)
- EEF1A2 (eukaryotic translation elongation factor 1 alpha 2)
- EEF2K (eukaryotic elongation factor 2 kinase)
- EIF5AL1 (eukaryotic translation initiation factor 5A like 1)
- GTPBP1 (GTP binding protein 1)
